Compound: pamidronate
Species: Homo sapiens
Database: DSigDB
Evidence: approved drug, PubChem bioassay activity

Targets (1):
- FDPS (farnesyl diphosphate synthase): IC50 0.2 uM; IC50 0.3532 uM; IC50 1.932 uM
